Compound: (8R,9S)-Talazoparib
Species: Homo sapiens
Database: Probes & Drugs

Targets (10):
- PARP1 (poly(ADP-ribose) polymerase 1): biochemical pActivity 7.9
- PARP10 (poly(ADP-ribose) polymerase family member 10): biochemical pActivity 5.11
- PARP14 (poly(ADP-ribose) polymerase family member 14): biochemical pActivity 4.6
- PARP15 (poly(ADP-ribose) polymerase family member 15): biochemical pActivity 4.32
- PARP16 (poly(ADP-ribose) polymerase family member 16): biochemical pActivity 5.72
- PARP2 (poly(ADP-ribose) polymerase 2): biochemical pActivity 8.39
- PARP3 (poly(ADP-ribose) polymerase family member 3): biochemical pActivity 7.2
- PARP4 (poly(ADP-ribose) polymerase family member 4): biochemical pActivity 6.59
- TNKS (tankyrase): biochemical pActivity 6.49
- TNKS2 (tankyrase 2): biochemical pActivity 6.97
